# ZNF248 (zinc finger protein 248)

Organism: Homo sapiens
Source: ChEA3, GTEx co-expression library
Content: the 300 genes whose expression follows the factor's most closely across GTEx samples

Co-expressed genes (300):
DTX3, CROCCP3, ZNF540, ZNF781, GPRASP1, ZNF793, POGZ, LUC7L3, ZNF493, RBM4B, C2CD5, L3MBTL1, ZNF780B, SLC25A27, ZSCAN26, ZBED8, HECTD4, RTL5, PNISR, MICAL3, ANKS3, PRRT2, ZNF605, MATCAP1, NBEA,
RBFOX2, CAPRIN2, ZNF37BP, ZNF767P, SYNE1, ZNF638, RIC3, MAPK8IP3, RGS11, ZNF528, ICA1L, PCDHA2, KCTD6, SNRNP70, ZNF157, PHC1, UNC80, ZNF382, OSGEP, ZNF177, LRRC74BNL, CELSR3, TMEM120B, MELTF-AS1, ZNF334,
LINC01772, NISCH, PPP1R3E, ZNF519, PPIP5K1, STXBP5L, DGKE, TMEM25, PCLO, TSC1, SAFB2, MAP3K12, ZNF732, ZNF133, FGF17, NRXN3, ZNF549, PKD1, NINL, L1CAM, SPTBN4, MADD, KLC2, CTBP1, CLVS2,
SALL2, NEURL4, GRM6, MYT1, XKR7, KLHL3, TTC3, TRANK1, RBFOX3, ZNF471, GNB5, ZNF135, ZNF692, ADAM22, FBXO44, RBFADN, POU6F1, SPIN3, UNC79, EML5, ZNF285, ZNF594, GRIPAP1, STXBP1, ADAM20P1,
MKRN7P, WSCD2, UBAP1L, GRIK2, ENO2, EIF4A2, NDUFA6-DT, SLC2A11, SEC31B, AJM1, BRICD5, SRRM3, ZNF30, TMEM178A, VSX1, TMEM145, LINC02693, ZC3H12B, ATN1, GNB3, ASIC3, ZNF582-DT, TTC28-AS1, SRRM4, ACAP3,
SUPT7L, ANKS6, DFFB, TLE2, ADGRL1, MAST1, EPM2AIP1, APBB1, SH2B1, MCF2L, TMC2, NPIPA1, ZNF785, ARVCF, ZNF418, DENND6B, MTCL1, MORN1, SYT4, SRGAP3, NPDC1, PCNX2, ATP8A2, ZNF83, PPM1H,
AP3B2, PURG, CELF6, MTCL2, ALS2, TRIM9, AMER3, KPNA5, KCNK9, ZSCAN18, ZNF302, RUSC1, FLCN, TRIM52, LINC01567, WDR17, LAS1L, GPR137C, ZFP2, ZIC3, NPTX1, YPEL4, CERS5, SOX12, CHIC1,
ZSCAN30, SLC8A2, CDH18, SH3GL2, SLC35F4, NLGN2, KCNC1, RALGPS1, DISP2, C20orf203, SMCR5, PPFIA4, LINC00304, SYNGR1, CLASP2, CRTC1, RPAP2, NRXN2, PRR36, CNPY1, RNF112, ZNF337, MAGEE2, TRIM67, TRMT9B,
KCND2, SCN2A, PAX6, PCDHA8, TNRC6A, CNTNAP1, GOLGA8A, IGDCC3, SHF, IRGQ, TRIM3, RAB26, BBS1, GRM1, CARMIL3, LRP2BP, CACNA1B, MICU3, PAK5, ZIC5, LINC02210, ZNF37A, CA10, LINC00665, MRNIP,
CACNG2, PHEX-AS1, TUBGCP6, CCDC175, CRMP1, GGT7, ZNF74, KHDC1, KIAA0087, CCNP, GRIN2C, STRC, CACNA1A, GPR173, EID2B, WAC, KCNAB3, LZTS3, KIAA0513, RUFY2, TMEM240, ZIC2, PTCHD1, GALNT9, AHI1,
RHBDL1, ADAM11, CLSTN1, GPR148, KSR2, PCDHA5, C14orf132, FXYD6, PPP2R5B, MXD4, MAMDC4, MZF1, TSC2, KCTD2, ZNF251, CHN2, BARHL2, ZNF404, SPTAN1, ADGRB3, DAB2IP, KMT2A, ING5, RIT2, ANK3,
MMP24, TRO, CAMK4, LINC02054, AKAIN1, KIAA1614, PWAR6, DIRAS2, ZNF721, ZIC4, NMNAT2, RNF215, GRIA4, EN2, PLXNA3, GPR162, GABRD, HSF4, INTS11, UNCX, DMTF1, KCNJ3, ZFYVE28, FSTL5, PTPRR
